Disease: hypoxanthine guanine phosphoribosyltransferase partial deficiency
Species: Homo sapiens
Database: GenCC gene-disease validity submissions
Identifier: MONDO:0010299

Genes (1):
- HPRT1 (hypoxanthine phosphoribosyltransferase 1): strong (x-linked, Labcorp Genetics (formerly Invitae)) PMID:15571220 PMID:17027311; supportive (x-linked, Orphanet) PMID:10657589 PMID:26073243; strong (x-linked, PanelApp Australia) PMID:20176575
